# NFKB1 (nuclear factor kappa B subunit 1)

Organism: Homo sapiens
Source: ChEA3 tissue library, other lower GI
Content: genes co-expressed with the factor in samples of this tissue

Co-expressed genes (300):
PTPRE STOM PLEKHO2 TGFBR2 STAT5B ANXA6 TLN1 RASSF5 CORO1C IFNGR2 SOCS3 CD93 HCK FERMT3 STAT5A CHST15 ITPR1 MCAM TRAF3 SMAP2 ADGRE5 DOCK2 PLAU STAB1 CSF2RB
ICAM1 SVIL PIK3R5 PFKFB3 STAT3 COL4A1 PRKCB ITGA5 TNFRSF1B PIM1 ESYT2 PREX1 VSIR PIEZO1 THBS1 SLA TRAFD1 ETS2 MYO1G ARAP1 PIK3AP1 RAC2 ITGB2 IL10RA WDR1
SRGN LYN TMEM248 PLCB2 CRKL B4GALT5 LCP1 FLNA CXCL12 VCAM1 IP6K1 PPP1R16B SLAMF1 S1PR1 IKZF1 CXCL1 CSF1R PRPF8 PALM2AKAP2 FGD3 SETD3 CD53 RNF19B ARHGAP30 PHC2
BLTP2 LPCAT1 GAS7 ILRUN SEPTIN8 A2M ARHGAP31 ADAR ACTG1 PGS1 MAPRE1 CAP1 MAN2B1 ARPC2 DENND5A TNFAIP3 CYBB GEM MYO9B JAK3 PI4KA KIF21B ARHGDIB RNF145 EDEM1
PECAM1 SLC25A3 MAPK1 ALOX5 NRP2 PEX5 ARHGAP9 NCF4 HCLS1 COPA SPTAN1 UBE3C FBXO32 SIRPA PPIF COL4A2 CDS2 WDFY4 HTT SYNPO2 TAGLN MFN2 PGK1 LAPTM5 SELP
CCL19 CHRDL2 PLEK CTDSP2 FKBP15 INPP5D EXT2 COTL1 SORBS1 GLUL SLC2A3 C3orf36 SLCO2A1 ADAM19 SPTBN1 PTPRC CACNA1C TBC1D1 GIMAP1-GIMAP5 SUSD6 RASSF3 XPNPEP1 C7 HSPG2 MRC1
IL7R SELE LILRB2 PPP1R15B GRB2 MAPKAPK2 USF1 NIBAN1 BIN2 GCN1 THEMIS2 AOAH MSN FOXK1 HNRNPL PNRC1 CBL FGR PARVG GYG1 SPI1 DENND3 TRRAP KLF13 AC079325.6
LCP2 ADD1 PLN JAK1 EHBP1L1 FAM20C IRAG1 CTC-435M10.3 CD300LF ARHGEF11 TNS1 CYTIP SH2B3 NCKAP1L SERPINE2 DHX38 GPR88 PIK3C2B NFKBIA USP19 RP11-343C2.11 PGLYRP1 CD163 ITGAM FLNC
CEMIP2 HNRNPUL2-BSCL2 RP5-1009N12.1 TPM1 TACC1 TXNDC5 KDM3B MCL1 ITGAX FZD4 CCR7 CNN3 TRPC4AP QRICH1 CCN4 MMP1 PI15 MSRB3 VASP AD000091.3 FYN DPYSL3 RIN3 RAF1 SRPX
TRIO RP11-848G14.5 RAPGEF1 ABL1 CYFIP1 IL13RA1 C3AR1 SEC24C KCTD20 EEF1A1P6 SENP3 WBP1L FMNL3 JAML CD14 CH25H ABCC1 ALKBH5 TAC1 SAMSN1 H2AC18 NOTCH1 CAB39 PTX3 VOPP1
AMBRA1 ADH1B SPRY2 RHOA STARD7 CERK ARHGAP25 CCL20 CMTR1 STAT1 NACC2 TNC UBC NOMO1 EPHB4 UQCRFS1 CORO1A ACKR3 NR3C1 CSRP1 RIPK1 CD163L1 SRF C1S IL16
LAMA4 GLUD1 MAML1 MYO1F COL15A1 NFKBIZ WIPF1 ARHGAP4 CTSS IL1B DSE TENT4A TREML2 SELL AC013264.1 RP11-47G11.2 IGF2R IRF8 BCL2L2 IRF9 CLSTN3 TRAF1 NAMPTP1 LTBP1 INPP5A
